microRNA set: CCCUUCU
Species: Homo sapiens
Database: miEAA, miRBase Seed family mature

microRNAs (1):
hsa-miR-5088-3p
